Gene set: odn
Species: Homo sapiens
Database: Harmonizome dataset GeneRIF Biological Term Annotations
Set type: biological term
Association: gene-biological term associations from literature-supported statements describing functions of genes
Measurement: association by literature curation

Genes (7):
A2M, ARF6, IFNA1, KIR3DL2, SLC6A3, TLR9, TP53
